Organism: Homo sapiens
Source: Orphanet rare diseases and associated genes

Associated genes (1):
- DNASE1L3 (deoxyribonuclease 1L3): disease-causing germline mutation(s) (loss of function), PMID:23666765

Disease: Hypocomplementemic urticarial vasculitis
A rare immune complex-mediated small vessel vasculitis characterized by urticaria and hypocomplementemia (low C3, C4 and/or C1q), and usually associated with circulating anti-C1q autoantibodies. Arthritis, pulmonary disease, ocular inflammation are common systemic manifestations.
Identifier: ORPHA:36412
Parent terms: is a Genetic systemic disease with glomerulopathy as a major feature; is a Immune complex mediated vasculitis; is a Rare pediatric vasculitis
